Organism: Homo sapiens
Source: Enrichr library ClinVar 2025
Set type: genes associated with a disease
Resource: https://www.ncbi.nlm.nih.gov/clinvar/

Genes (16):
COX20, FASTKD2, COX15, COX6B1, COX4I1, COX10, COA8, SURF1, PET100, NCAPH2, TACO1, COA3, COX14, COX8A, SCO2, SCO1

Gene list: MITOCHONDRIAL COMPLEX IV DEFICIENCY
